GO term: phosphoric ester hydrolase activity
Species: Escherichia coli K-12
Database: Gene Ontology annotations
Description: Catalysis of the reaction: RPO-R' + H2O = RPOOH + R'H. This reaction is the hydrolysis of any phosphoric ester bond, any ester formed from orthophosphoric acid, O=P(OH)3.
Identifier: GO:0042578
Parent terms: is a hydrolase activity, acting on ester bonds
Child terms with annotated genes: phosphoric diester hydrolase activity (29); phosphatase activity (72); triphosphoric monoester hydrolase activity (1); diphosphoric monoester hydrolase activity (2); phosphoric triester hydrolase activity (1)
Aspect: molecular function
Evidence codes: IBA biological aspect of ancestor; IDA direct assay; IEA electronic annotation

Genes annotated directly (2):
- fbp (fructose-1,6-bisphosphatase 1): enables, IEA
- ycdX (zinc-binding phosphatase YcdX): enables, IDA PMID:21965574; IBA

Further genes annotated to more specific terms (100):
aceK, acpH, agp, ais, apaH, aphA, appA, arcB, barA, basS, bluF, cca, cheY, cheZ, clsB, cobC, cof, cpdA, cpdB, cpxA, csrD, cysQ, dgt, dosP, envZ,
etp, evgS, fliN, glnD, glnL, glpQ, glpX, gmhB, gph, hisB, hxpA, hxpB, kdsC, narX, nfo, otsB, pdeA, pdeB, pdeC, pdeD, pdeF, pdeG, pdeH, pdeI, pdeK,
pdeL, pdeN, pdeR, pepQ, pgpA, pgpB, pgpC, phnP, phoA, phoQ, phoR, pphA, pphB, pphC, ppsR, rcsC, relA, rflP, rnm, rppH, serB, sixA, spoT, suhB, thpR,
torS, ugpQ, uhpB, umpG, umpH, ushA, wzb, yaeI, ybhA, ybiV, ybjI, yedP, yfbR, yfcE, yfdR, yggF, yidA, yieH, yigB, yigL, yihX, yjjG, yqaB, yrfG, ytjC
